autosomal recessive intellectual developmental disorder 5
Xenopus laevis, Alliance of Genome Resources disease annotations

An autosomal recessive intellectual developmental disorder that has material basis in homozygous mutation in the NSUN2 gene on chromosome 5p15.

Identifier: DOID:0081181
Synonyms: INTELLECTUAL DISABILITY, AUTOSOMAL RECESSIVE 5; Mental Retardation, Autosomal Recessive 5; MRT5; NSUN2-RELATED CONDITION
Parent terms: is a autosomal recessive intellectual developmental disorder
Evidence codes: IEA electronic annotation

Associated genes (1):
- nsun2.S (NOP2/Sun RNA methyltransferase 2 S homeolog): implicated via orthology, IEA based on NSUN2 (Hsa)
